# central part of MPO

Organism: Mus musculus
Source: Enrichr library Allen Brain Atlas
Set type: genes expressed above or below the brain average in a brain structure
Resource: http://www.brain-map.org/

Up-regulated or higher (301):
Abcb10, Abcb7, Abcd3, Actrt2, Acvrl1, Adam28, Adam30, Adamts18, Adgrg6, Prg3, Aldh18a1, Alkbh3, Alpk3, Alppl2, Anapc4, Ankrd2, Ankrd34a, Ap4m1, Apba3, Ar, Arhgap27, Arhgap36, Arl10, Arl6, Arr3,
Arvcf, Asb4, Ascl1, Atoh1, Atxn2l, Atxn7l3b, Avp, Awat2, Blcap, Borcs5, Bsdc1, Bub3, Bysl, C11ORF85, C14ORF180, C17ORF80, C1qtnf6, C5ORF42, Cabyr, Calcr, Canx, Castor1, Catsperb, Cav3, Ccn4,
Ccnj, Cd99l2, Cdc7, Cdk5rap1, Cdkn2c, Cebpe, Celsr3, Cfb, Chd1l, Chtf18, Cirbp, Cnn2, Col15a1, Col9a2, Colec11, Coro1c, Cpsf4l, Crim1, Crtc3, Ctdsp1, Ctsk, Ctxn2, Cyb561d2, Cybb, Cyp26a1,
Dctd, Ddx19b, Ddx39b, Ddx55, Derl3, Dhcr7, Dlgap5, Dlx1, Dnajb4, Dntt, Donson, Dync2h1, Ecel1, Efna5, Eid2b, Epm2aip1, Erg, Erp29, Esr1, Exoc3l2, Exosc7, Fastkd5, Fbxo10, Fcer1g, Fcrla,
Fhad1, Frmpd2, Fscn2, Fstl5, Fxyd4, G6pc1, Gabrq, Gal, Galns, Galnt1, Gc, Rgs16, Gdpd2, Gemin5, Get1, Glg1, Gnb3, Gnpat, Gpc3, Gpr101, Gpr22, Gpr50, Gpr62, Gpx3, Grtp1,
Ngb, Heatr1, Hesx1, HIST1H2BI, Hook3, Hoxa10, Hoxa7, Hsd17b13, Hsd3b1, Idh2, Ifit1bl2, Ift81, Igbp1, Igf2bp1, Il27ra, Ing5, Inhbe, Insl5, Itih3, Jmjd8, Kcne4, Kcnk16, KIAA1024L, Klf4, Klhl36,
Klhl8, Kprp, Krt14, Kti12, Lamb2, Lig1, Lman2l, LOC102288414, LOC728392, Maged2, Magel2, Mamstr, Map3k11, Mesd, Mest, Metap1d, Mettl1, Mknk1, Mlc1, Mpo, Mrgpre, Mttp, Muc13, Mypn, N4bp2l1,
Ncr1, Ndn, Nenf, Nfkbid, Nipal4, Nipsnap3a, Nlrx1, Nnat, Nr2f2, Nrg4, Nts, Nxf1, Nynrin, Oit3, Otp, Oxt, P3h3, Pacrgl, Pbx1, Pcdh17, Pcdh8, Pcsk1n, Peg10, Pfdn4, Pgr,
Pir, Pitpnm1, Pla2g4b, Plin5, Pnoc, Podxl2, Pkd1, Prmt2, Prpf3, Prpsap1, Prpsap2, Prss57, Ptpro, Ptrh2, Rabif, Ralb, Rbbp6, Reg4, Rgs10, Rhbdd2, Ripk3, Ripply3, Rnase13, Rnf183, Rnf186,
Rorb, Rp1l1, Rpl3l, Rps12, Rps19, Rspo1, Rtl3, Rxfp3, S100pbp, Sass6, Scara5, Scg2, Scml4, Sdc2, Sdf4, Sell, Sema3c, Senp7, SERPINA1, Sgo2a, Shmt1, Sigirr, Slc13a1, Slc14a2, Slc25a34,
Slc37a1, Slc38a10, Slc5a11, Slc67a1, Slc6a16, Slc6a18, Sod3, Spcs2, Spint2, Spmap2, Ssbp4, Stard3nl, Syt10, Taar5, Tac2, Tbc1d10c, Tcea1, Tex22, Thsd1, Tmem161b, Tmem176a, Tmem190, Tmem234, Tmem86a, Tmem89,
Tmprss11d, Top3a, Tpo, Trat1, Trh, Tril, Trpc5, Ttc24, Ttll4, Tubg2, Txndc11, Uba1, Ube3a, Ulk3, Unk, Vav1, Vma22, Vps37c, Wbp1, Xpc, Zbtb5, Zcchc12, Zdbf2, Zfhx3, Zfp518a,
Zfp57

Down-regulated or lower (300):
Asap1, Hkdc1, Soat1, Pde7a, Nqo2, Tmem184c, Golim4, Bap1, Arhgef37, Atg9a, Wdr75, Cenatac, Tigd5, Gtf2a1, Supv3l1, Galr3, Mcm2, Tmem63b, Igf1r, Stag1, Btbd2, Ccdc43, Ncapd3, Rapgef5, Nrk,
Paqr9, Bzw2, Tsnaxip1, Mbd1, Hoxd1, Gopc, Ano7, Tsc22d4, Togaram1, Lrrc47, Kdm4c, Prrt3, Commd9, Slc35d2, Cdk5rap2, Cplx3, Trak1, ZNF266, Dexi, Gk5, Eif2b3, Scrn3, C2ORF69, Cep43, Shmt2,
Cdk14, Sclt1, Gspt1, Man2a1, Eml4, Shisa4, Kcnj3, Fam131b, Ccno, Eno1, Kif6, Sgo1, Zc3h4, Glrx, Tmem232, Dnaaf10, Krt222, Kif20a, Kif2b, Stk39, Cul9, Ccdc93, ZNF180, Gdpd5, Trim33,
Map1lc3a, Smc2, Zfp62, C3ORF20, Ube2g1, St3gal6, Supt7l, Pin4, Preb, Notch1, Rdm1, Sae1, Cps1, Tomm22, Ppp2r2a, Nck1, Rnf166, Scnn1b, Syde1, Nfya, Arl6ip4, Lig4, Rnf5, Mob4, C4ORF50,
Pan2, Lrrtm2, Epn3, Tspan5, Sv2b, Rab3ip, Nol10, Scrt2, Ndufb3, Ift88, Gtf2e1, Dcaf6, Mreg, Usp25, Vps13a, Tbl1xr1, Mthfd2l, Mipol1, Inhba, DUSP13, Ubac1, Tstd1, Sh3pxd2a, Tsen54, Rwdd1,
Cfap57, PTPN20B, Ints6l, Barx1, Kpna2, Rpusd3, Tlr3, Smad1, Tmem81, Ccdc7a, Agps, Zfp212, Cdk5, Hexa, C12ORF5, Nudt12, Ankrd7, Cytl1, Wfdc8, Rspo4, Mfap3l, Ppp2r1b, Slc34a3, Rcbtb1, Kansl1l,
Ankle2, Polr3a, Mlxip, Kazald1, Rps6ka3, Prcp, Gpr12, Upk1a, Actl6a, Sstr5, Ehd1, Pygo2, Zmat3, Poldip2, Eny2, Lmnb1, Fbrsl1, Slc37a4, Bace1, Slc10a6, Usp39, Ccdc87, Zbtb39, Hdac1, C4ORF19,
Slc45a2, Chlsn, Evx2, Dph1, Gpr158, Tff1, Nuak2, C15ORF59, Gpr152, Inpp4a, Ndufb6, Cgn, Lrig2, Irag2, Ehbp1, Taf2, Pck1, Dmgdh, Hectd3, Acbd5, Ppfibp2, Celsr2, Cenpw, Dna2, P3h2,
Rpa1, Atp2c1, Trappc3, Foxi1, Cby3, Pde3a, Cep72, Zfp93, Sec14l4, Cox7a1, Ccdc91, Slc35f4, Arl8b, Mix23, Wasf3, Rlim, Atpaf1, C9ORF3, Stbd1, Ncapd2, Hdac9, Fbxo46, Rhou, Hcfc1r1, C1qtnf5,
Hadha, Gpr135, Tas2r131, Med4, Fndc5, Samm50, Prkd2, Nup214, Hs1bp3, Lats2, Gramd1b, Wwp1, Glcci1, Mtpap, Bhlhe23, ZNF174, Add3, Ccdc66, Timm8a1, C11ORF87, Mrps2, Fam151b, Heg1, Tle6, Ugt1a6a,
Zdhhc24, Gnb5, Apex1, Nkiras1, Lta, Ncoa1, Mrrf, C1ORF111, C14ORF159, Hecw1, Btbd1, Ppp1r3d, ZNF559-ZNF177, Ddx51, Acox3, Kcnj11, KIAA0586, Ubxn8, Kif13b, Mrpl3, Usp5, Cyp2r1, Nmrk2, Bag5, Syt7,
Mphosph9, Cbl, EIF2S3, Polg, Pacrg, Prss56, Tcf19, Glrx5, Tlk2, C8a, Lysmd2, Snf8, CCT8L2, Zfp2, CYP4A11, Cd164l2, Hs6st1, Mon1a, Ncapg, Ufd1, Pfas, Adcy1, Fbxw8, Itsn2, Ndp
